Organism: Homo sapiens
Source: miEAA, miRTarBase mature

microRNAs (25):
- hsa-miR-6510-5p
- hsa-miR-377-5p
- hsa-miR-4266
- hsa-miR-4271
- hsa-miR-6780b-5p
- hsa-miR-1909-3p
- hsa-miR-5196-5p
- hsa-miR-1289
- hsa-miR-4725-3p
- hsa-miR-655-5p
- hsa-miR-1258
- hsa-miR-4755-3p
- hsa-miR-1226-3p
- hsa-miR-6722-3p
- hsa-miR-575
- hsa-miR-6086
- hsa-miR-4747-5p
- hsa-miR-19b-3p
- hsa-miR-6783-5p
- hsa-miR-4533
- hsa-miR-6501-3p
- hsa-miR-2278
- hsa-miR-4676-5p
- hsa-miR-19a-3p
- hsa-miR-1294

microRNA set: ABHD14B
